Golgi reassembly
Drosophila melanogaster, Gene Ontology annotations

The reformation of the Golgi following its breakdown and partitioning contributing to Golgi inheritance.

Identifier: GO:0090168
Synonyms: Golgi apparatus reassembly
Parent terms: is a Golgi organization; is a cellular component assembly; part of Golgi inheritance
Aspect: biological process
Evidence codes: IBA biological aspect of ancestor

Genes annotated directly (1):
- Ccm3 (Cerebral cavernous malformation 3): involved in, IBA
